Organism: Sus scrofa
Source: Gene Ontology annotations
Aspect: molecular function
Evidence codes: IEA electronic annotation

Genes annotated directly (1):
- PDE3A (phosphodiesterase 3A): enables, IEA

GO term: 3',5'-cGMP-inhibited cyclic-nucleotide phosphodiesterase activity
Catalysis of the reaction: nucleoside 3',5'-cyclic phosphate + H2O = nucleoside 5'-phosphate; catalytic activity is decreased in the presence of cGMP.
Identifier: GO:0004119
Parent terms: is a 3',5'-cyclic-nucleotide phosphodiesterase activity
